Gene set: apln
Organism: Homo sapiens
Source: Harmonizome dataset GeneRIF Biological Term Annotations
Set type: biological term
Association: gene-biological term associations from literature-supported statements describing functions of genes
Measurement: association by literature curation
apelin. This gene encodes a peptide that functions as an endogenous ligand for the G protein coupled receptor APJ. The encoded protein is synthesized as a prepropeptide that is processed into biologically active C-terminal fragments. The peptide fragments activate different tissue specific signaling pathways that regulate diverse biological functions including fluid homeostasis, cardiovascular function and insulin secretion. This protein also functions as a coreceptor for the human immunodeficiency virus 1.[provided by RefSeq, Feb 2010] (NCBI Entrez Gene Database, 8862)

Genes (3):
ACE2 APLN PPARGC1A
